# familial adult myoclonic epilepsy 2

Organism: Homo sapiens
Source: Alliance of Genome Resources disease annotations
Evidence codes: IAGP association of genotype and phenotype

A familial adult myoclonic epilepsy characterized by onset of tremor affecting the fingers, hand, and voice in adolescence or young adulthood with somewhat later onset of rhythmic myoclonic jerks and generalized tonic-clonic seizures that has material basis in a heterozygous 5-bp repeat expansion in STARD7 on chromosome 2q11.2.

Associated genes (1):
- STARD7 (StAR related lipid transfer domain containing 7): implicated, IAGP

Identifier: DOID:0111692
Synonyms: ADCME; BAFME2; benign adult familial myoclonic epilepsy 2; benign adult familial myoclonic epilepsy type 2; cortical myoclonus and epilepsy, autosomal dominant; FAME2
Parent terms: is a autosomal dominant disease; is a familial adult myoclonic epilepsy
